# larval dorsal pharyngeal gustatory receptor neuron DP2

Organism: Drosophila melanogaster
Source: Alliance of Genome Resources curated wild-type expression

Gustatory receptor neuron of the larval dorsal pharyngeal sense organ (Choi et al., 2016). There is one of these cells per hemisphere and it expresses Gr33a, Gr66a, Gr32a, Gr77a and Gr93b (Choi et al., 2016). This neuron projects to the subesophageal ganglion (Choi et al., 2016).

Genes expressed here (5):
- Gr93b (Gustatory receptor 93b): (third instar larval stage, in situ reporter) PMID:27486388
- Gr33a (Gustatory receptor 33a): (third instar larval stage, in situ reporter) PMID:27555807; (third instar larval stage, in situ reporter) PMID:27486388; 1 more
- Gr66a (Gustatory receptor 66a): (third instar larval stage, in situ reporter) PMID:27486388; (third instar larval stage, in situ reporter) PMID:27555807
- Gr77a (Gustatory receptor 77a): (third instar larval stage, in situ reporter) PMID:27486388
- Gr32a (Gustatory receptor 32a): (third instar larval stage, in situ reporter) PMID:27486388

Identifier: FBbt:00047431
Synonyms: GRN DP2; larval dorsal pharyngeal gustatory receptor neuron D2; larval gustatory receptor neuron of the epiphysis DP2
Parent terms: is a larval gustatory receptor neuron of the dorsal pharyngeal sense organ
